PMC3690116 F1
Homo sapiens, Enrichr library PFOCR Pathways 2023

Study: PMC3690116
Set type: genes read from a pathway figure of a published paper
Resource: https://pfocr.wikipathways.org/

Genes (9):
ADAMTS5 ELK1 MMP13 UNK FGFR3 COL10A1 RUNX2 FGFR1 FGF2
